PMC11852889-cancers-17-00575.nxml-Table_4-CLOCK_Genes_CLOCK
Homo sapiens, Harmonizome dataset Rummagene Transcription Factor Associations 2026

Study: PMC11852889
Set type: transcription factor
Association: gene-transcription factor associations from automated text-mining of biomedical literature
Measurement: association by text-mining

Genes (19):
- AANAT (aralkylamine N-acetyltransferase)
- BHLHE40 (basic helix-loop-helix family member e40)
- BTRC (beta-transducin repeat containing E3 ubiquitin protein ligase)
- CRY1 (cryptochrome circadian regulator 1)
- CRY2 (cryptochrome circadian regulator 2)
- CSNK1D (casein kinase 1 delta)
- DBP (D-box binding PAR bZIP transcription factor)
- FBXL15 (F-box and leucine rich repeat protein 15)
- FBXL3 (F-box and leucine rich repeat protein 3)
- FBXW7 (F-box and WD repeat domain containing 7)
- MYCBP2 (MYC binding protein 2)
- NFIL3 (nuclear factor, interleukin 3 regulated)
- NPAS2 (neuronal PAS domain protein 2)
- PER1 (period circadian regulator 1)
- PER2 (period circadian regulator 2)
- RORA (RAR related orphan receptor A)
- RORB (RAR related orphan receptor B)
- TIMELESS (timeless circadian regulator)
- USP2 (ubiquitin specific peptidase 2)
